GO Molecular Function Annotations 2015
Organism: Homo sapiens
Source: Harmonizome

## gq/11-coupled serotonin receptor activity
Combining with serotonin and transmitting the signal across the membrane by activation of the Gq/11 subunit of an associated cytoplasmic heterotrimeric G protein complex. The Gq/11 subunit subsequently activates phospholipase C and results in an increase in inositol triphosphate (IP3) levels. (Gene Ontology, GO_0001587)
Genes: HTR2C

## mitochondrial heavy strand promoter anti-sense binding
Interacting selectively and non-covalently with the anti-sense strand of the heavy strand promoter, a promoter located on the heavy, or guanine-rich, strand of mitochondrial DNA. (Gene Ontology, GO_0070362)
Genes: LONP1

## udp-n-acetylglucosamine-lysosomal-enzyme n-acetylglucosaminephosphotransferase activity
Catalysis of the reaction: UDP-N-acetyl-D-glucosamine + lysosomal-enzyme D-mannose = UMP + lysosomal-enzyme N-acetyl-D-glucosaminyl-phospho-D-mannose. (Gene Ontology, GO_0003976)
Genes: GNPTAB, GNPTG

## histone acetyltransferase activity (h4-k12 specific)
Catalysis of the reaction: acetyl-CoA + histone H4 L-lysine (position 12) = CoA + histone H4 N6-acetyl-L-lysine (position 12). (Gene Ontology, GO_0043997)
Genes: KAT2A

## poly(adp-ribose) glycohydrolase activity
Catalysis of the hydrolysis of poly(ADP-ribose) at glycosidic (1''-2') linkage of ribose-ribose bond to produce free ADP-ribose. (Gene Ontology, GO_0004649)
Genes: ADPRS, PARG

## 17-beta-hydroxysteroid dehydrogenase (nad+) activity
Catalysis of the reaction: a 17-beta-hydroxysteroid + NAD+ = a 17-oxosteroid + NADH + H+. (Gene Ontology, GO_0044594)
Genes: HSD17B4

## histone methyltransferase activity (h3-k27 specific)
Catalysis of the reaction: S-adenosyl-L-methionine + histone H3 L-lysine (position 27) = S-adenosyl-L-homocysteine + histone H3 N6-methyl-L-lysine (position 27). This reaction is the addition of a methyl group onto lysine at position 27 of the histone H3 protein. (Gene Ontology, GO_0046976)
Genes: EHMT1, EHMT2, EZH1, EZH2, NSD3

## ornithine decarboxylase inhibitor activity
The stopping, prevention or reduction of the activity of the enzyme ornithine decarboxylase. (Gene Ontology, GO_0008073)
Genes: OAZ1, OAZ2, OAZ3

## carbon-oxygen lyase activity, acting on phosphates
Catalysis of the cleavage of a carbon-oxygen bond by elimination of a phosphate. (Gene Ontology, GO_0016838)
Genes: ETNPPL, PTS, THNSL1, THNSL2

## histone kinase activity (h3-t11 specific)
Catalysis of the transfer of a phosphate group to the threonine-11 residue of the N-terminal tail of histone H3. (Gene Ontology, GO_0035402)
Genes: CHEK1, PKN1

## very-long-chain-acyl-coa dehydrogenase activity
Catalysis of the reaction: acyl-CoA + acceptor = 2,3-dehydroacyl-CoA + reduced acceptor, where the acyl group is a very long chain fatty acid residue. A very long-chain fatty acid is a fatty acid which has a chain length greater than C22. (Gene Ontology, GO_0017099)
Genes: ACAD11

## 4-trimethylammoniobutyraldehyde dehydrogenase activity
Catalysis of the reaction: NAD+ + 4-trimethylammoniobutanal = NADH + 4-trimethylammoniobutanoate. (Gene Ontology, GO_0047105)
Genes: ALDH9A1

## inositol-1,4-bisphosphate 1-phosphatase activity
Catalysis of the reaction: 1D-myo-inositol 1,4-bisphosphate + H2O = 1D-myo-inositol 4-phosphate + phosphate. (Gene Ontology, GO_0004441)
Genes: BPNT1, INPP1

## histone methyltransferase activity (h2a-r3 specific)
Catalysis of the reaction: S-adenosyl-L-methionine + (histone H2A)-arginine (position 3) = S-adenosyl-L-homocysteine + (histone H2A)-N-methyl-arginine (position 3). This reaction is the addition of a methyl group to arginine at position 3 of histone H2A. (Gene Ontology, GO_0070612)
Genes: PRMT6

## sodium:potassium:chloride symporter activity
Catalysis of the transfer of a solute or solutes from one side of a membrane to the other according to the reaction: Na+(out) + K+(out) + Cl-(out) = Na+(in) + K+(in) + Cl-(in). (Gene Ontology, GO_0008511)
Genes: SLC12A1, SLC12A2

## atp-dependent polynucleotide kinase activity
Catalysis of the reaction: ATP + 5'-dephosphopolynucleotide = ADP + 5'-phosphopolynucleotide. The polynucleotide may be DNA or RNA. (Gene Ontology, GO_0051734)
Genes: CLP1, N4BP2, PNKP

## 3-oxo-5-alpha-steroid 4-dehydrogenase activity
Catalysis of the reaction: a 3-oxo-5-alpha-steroid + acceptor = a 3-oxo-delta(4)-steroid + reduced acceptor. (Gene Ontology, GO_0003865)
Genes: SRD5A1, SRD5A2, SRD5A3

## histone methyltransferase activity (h3-k36 specific)
Catalysis of the reaction: S-adenosyl-L-methionine + histone H3 L-lysine (position 36) = S-adenosyl-L-homocysteine + histone H3 N6-methyl-L-lysine (position 36). This reaction is the addition of a methyl group onto lysine at position 36 of the histone H3 protein. (Gene Ontology, GO_0046975)
Genes: NSD1, SETD3, SETMAR, SMYD2

## tyrosyl-rna phosphodiesterase activity
Catalysis of the hydrolysis of a 5' tyrosyl-RNA phosphodiester bond between a protein and RNA. In picornaviruses, this covalent bond connects VPg, a viral-encoded protein essential for RNA replication, to the 5' end of all nascent picornavirus genomes; it is cleaved from viral RNA prior to its engaging in protein synthesis. (Gene Ontology, GO_0036317)
Genes: TDP2

## protein-tyrosine sulfotransferase activity
Catalysis of the reaction: 3'-phosphoadenosine 5'-phosphosulfate + protein tyrosine = adenosine 3',5'-bisphosphate + protein tyrosine-O-sulfate. (Gene Ontology, GO_0008476)
Genes: TPST1, TPST2

## all-trans-retinol 13,14-reductase activity
Catalysis of the reaction: all-trans-13,14-dihydroretinol + A = all-trans-retinol + AH(2). Note that this reaction has only been observed to occur in the opposite direction. (Gene Ontology, GO_0051786)
Genes: RETSAT

## histone methyltransferase activity (h3-r2 specific)
Catalysis of the reaction: S-adenosyl-L-methionine + (histone H3)-arginine (position 2) = S-adenosyl-L-homocysteine + (histone H3)-N-methyl-arginine (position 2). This reaction is the addition of a methyl group to arginine at position 2 of histone H3. (Gene Ontology, GO_0070611)
Genes: PRMT6

## histone methyltransferase activity (h3-k9 specific)
Catalysis of the reaction: S-adenosyl-L-methionine + histone H3 L-lysine (position 9) = S-adenosyl-L-homocysteine + histone H3 N6-methyl-L-lysine (position 9). This reaction is the addition of a methyl group onto lysine at position 9 of the histone H3 protein. (Gene Ontology, GO_0046974)
Genes: EHMT1, EHMT2, PRDM8, SETDB2, SUV39H1, SUV39H2

## oxoglutarate dehydrogenase (succinyl-transferring) activity
Catalysis of the reaction: 2-oxoglutarate + lipoamide = S-succinyldihydrolipoamide + CO2. (Gene Ontology, GO_0004591)
Genes: DHTKD1, OGDH, OGDHL

## polynucleotide 5'-phosphatase activity
Catalysis of the reaction: 5'-phosphopolynucleotide + H2O = polynucleotide + phosphate. (Gene Ontology, GO_0004651)
Genes: DUSP11, RNGTT

## protein tyrosine phosphatase activator activity
Increases the activity of a phosphatase, an enzyme which catalyzes of the removal of a phosphate group from a tyrosyl phenolic group of a protein. (Gene Ontology, GO_0008160)
Genes: IGFBP3, PTPA

## histone kinase activity (h3-t6 specific)
Catalysis of the transfer of a phosphate group to the threonine-6 residue of the N-terminal tail of histone H3. (Gene Ontology, GO_0035403)
Genes: PRKCA, PRKCB

## edg-2 lysophosphatidic acid receptor binding
Interacting selectively and non-covalently with an Edg-2 lysophosphatidic acid receptor. (Gene Ontology, GO_0031755)
Genes: GRK2, RALA

## histone kinase activity (h3-s10 specific)
Catalysis of the transfer of a phosphate group to the serine-10 residue of the N-terminal tail of histone H3. (Gene Ontology, GO_0035175)
Genes: RPS6KA4, RPS6KA5, VRK1

## isopentenyl-diphosphate delta-isomerase activity
Catalysis of the reaction: isopentenyl diphosphate = dimethylallyl diphosphate. (Gene Ontology, GO_0004452)
Genes: IDI1, IDI2

